# 4-Methoxyamphetamine

Organism: Homo sapiens
Source: Harmonizome dataset DrugBank Drug Targets
Set type: drug
Association: protein-drug associations by manual literature curation
Measurement: association by literature curation

Genes (7):
- SLC18A2 (solute carrier family 18 member A2)
- ADRA1A (adrenoceptor alpha 1A)
- ADRA2A (adrenoceptor alpha 2A)
- MAOA (monoamine oxidase A)
- SLC6A3 (solute carrier family 6 member 3)
- MAOB (monoamine oxidase B)
- SLC6A4 (solute carrier family 6 member 4)

Link: http://www.drugbank.ca/drugs/DB01472
